Organism: Homo sapiens
Source: Enrichr library DisGeNET
Set type: genes associated with a disease
Resource: https://www.disgenet.org

Genes (257):
ACE, ADA2, ADARB1, ADIPOQ, AHR, AIM2, ANXA2, APOA1, APOB, APOH, AREG, ARMC9, ATG10, ATG5, ATP6V1G2-DDX39B, BACH2, BCL2, BTK, C4A, C4BPA, C4BPB, CASP1, CASP8, CAT, CCDC180,
CCHCR1, CCL2, CCL23, CCR1, CCR3, CCR4, CCR5, CCR6, CCR7, CD274, CD28, CD40, CD69, CDSN, CIITA, CLEC16A, CPB2, CPQ, CPVL, CR2, CRP, CTLA4, CXCL10, CXCL8, CXCR2,
CXCR3, CYP1A1, CYP24A1, CYP27B1, CYP2C19, CYP2C9, DDR1, DDX39B, DHCR7, EGF, EIF2AK2, ENO1, ERAP1, EREG, ETFB, ETS1, F2, F5, FAS, FASLG, FCN2, FCRL3, FLNB, FOXO1, FOXP3,
FUT2, GADL1, GAS6, GATA3, GATM, GEM, GEMIN2, GSTM1, GSTT1, HCP5, HLA-A, HLA-B, HLA-C, HLA-DPB1, HLA-DQB1, HLA-DRB1, HLA-E, HLA-F, HLA-F-AS1, HLA-G, HMOX1, HNRNPA2B1, HSPA14, HSPA4, HSPD1,
ICAM1, IFI16, IFNA1, IFNA13, IFNG, IKBKG, IL10, IL12A, IL12A-AS1, IL12B, IL12RB1, IL12RB2, IL15, IL15RA, IL17A, IL17D, IL17F, IL18, IL1A, IL1B, IL1R1, IL1RN, IL22, IL23A, IL23R,
IL27, IL2RA, IL37, IL4, IL6, IRF1, IRF8, ITGA2, ITGAL, ITGB2, JAK1, JAK2, KIR2DL4, KIR3DL1, KIR3DL2, KIR3DL3, KLRC1, KLRC4, KLRC4-KLRK1, KLRD1, KRAS, KRT20, LBR, LEP, LINC01149,
LTA, LTBR, MAPK3, MBL2, MCAM, MEFV, MIB1, MICA, MICB, MIF, MIR146A, MIR155, MIR182, MIR21, MIR23A, MIR301A, MKI67, MMP9, MOG, MPO, MS4A1, MTHFR, MVK, NAT2, NEFM,
NFKB1, NGF, NLRP1, NLRP3, NOD1, NOD2, NOS2, NOS3, NRG1, NTRK1, NXF1, PDCD1, PDCD1LG2, PDCD4, PDGFRL, PIEZO1, PKLR, POLR1HASP, PRKCQ, PROZ, PSORS1C1, PSTPIP1, PTPN22, PYCARD, QPCT,
RBM45, REL, ROCK1, ROCK2, RUNX1, SAG, SAT1, SEC14L2, SELL, SERPINE1, SIRT1, SLC11A1, SLC22A4, SLC22A5, SLC6A4, SOD1, SOD2, SPG7, STAT3, STAT4, SUMO4, TAP1, TAP2, TBX21, TFCP2L1,
TGFBR1, TGFBR3, THBD, TIRAP, TLR1, TLR2, TLR4, TLR7, TNF, TNFAIP3, TNFRSF1A, TNFRSF1B, TNFSF13B, TNIP1, TP53, TRAF3IP2, TRAF5, TRBV20OR9-2, TRD, TREM1, TRG, TXK, UBAC2, UBASH3B, USO1,
UTS2, VCAM1, VDR, VEGFA, VWF, WWC1, XPR1

Set: Behcet Syndrome
